Set: astigmatism
Species: Homo sapiens
Database: Harmonizome dataset GWASdb SNP-Phenotype Associations
Description: A refractive error characterized by the optics of the eye to focus a point object into a sharp focused image on the retina, has_symptom blurred vision. (Human Disease Ontology, DOID_11782)
Link: http://jjwanglab.org/gwasdb/gwasdb2/gwasdb2/go_trait/HP:0000483
Set type: phenotype
Association: gene-phenotype associations by manual GWAS curation
Measurement: genetic association by data aggregation from genome-wide association and other genetic association studies

Genes (12):
PDGFRA, VAX2, DNAH5, MAML2, SMPDL3B, BICC1, LMO7, SUCLG2, KCNE3, CHSY1, THSD7B, USP53
